lymphocytic choriomeningitis
Rattus norvegicus, Rat Genome Database disease ontology annotations

A viral infectious disease that results in infection located in brain, or located in meninges, or located in brain and meninges, has material basis in lymphocytic choriomeningitis virus (Mammarenavirus choriomeningitidis), which is transmitted by common house mouse, Mus musculus. The infection has symptom fever, has symptom lack of appetite, has symptom headache, has symptom muscle aches, has symptom malaise, has symptom nausea, and has symptom vomiting.

Identifier: DOID:12155
Synonyms: Armstrong's syndrome; Armstrong syndrome; LCM; Lymphocytic Choriomeningitis Virus Encephalomyelitis; lymphocytic meningitis; lymphocytic meningoencephalitis
Parent terms: is a viral meningitis; is a Arenaviridae infectious disease; is a brain disease
Evidence codes: ISO sequence orthology

Genes annotated directly (15):
- Cd274 (CD274 molecule): ISO PMID:23230000
- Clec12a (C-type lectin domain family 12, member A): disease progression, ISO PMID:31451663
- Ifnar1 (interferon alpha and beta receptor subunit 1): ISO PMID:24760883 | disease progression, ISO PMID:28878077
- Ifngr1 (interferon gamma receptor 1): ameliorates, ISO PMID:22496215
- Il1rl1 (interleukin 1 receptor-like 1): severity, ISO PMID:25829541
- Il21r (interleukin 21 receptor): ISO PMID:19478140
- Irf7 (interferon regulatory factor 7): ISO PMID:24760883 | disease progression, ISO PMID:24760883
- Irf9 (interferon regulatory factor 9): ISO PMID:24760883 | ameliorates, ISO PMID:22496215 | disease progression, ISO PMID:28878077
- Ncr1 (natural cytotoxicity triggering receptor 1): ISO PMID:30995287
- Nfkb1 (nuclear factor kappa B subunit 1): severity, ISO PMID:20565293
- Nfkb2 (nuclear factor kappa B subunit 2): disease progression, ISO PMID:20565293
- Pdcd1 (programmed cell death 1): ISO PMID:23230000 | treatment, ISO PMID:30726291
- Stat1 (signal transducer and activator of transcription 1): exacerbates, ISO PMID:22496215
- Stat2 (signal transducer and activator of transcription 2): ISO PMID:24760883; ISO PMID:32094187
- Was (WASP actin nucleation promoting factor): ISO PMID:23141740
